Organism: Homo sapiens
Source: Enrichr library Rare Diseases AutoRIF ARCHS4 Predictions
Set type: genes associated with a disease
Resource: https://amp.pharm.mssm.edu/geneshot/

Genes (200):
ABCB11 ABCB4 ABCG8 ACOT12 ACSL1 ACSM5 ADH1A ADH1C ADH4 ADH6 AFM AGXT AGXT2 AKR1C4 ALB ALDH4A1 AMBP AMPD3 ANG ANGPTL3 AOX1 APCS APOA5 APOC1 APOC2
APOC4-APOC2 APOF APOH AQP9 ARAP1 ARG1 ARHGEF10L ASGR2 BAAT BCL3 C1QC C1RL C1S C2 C3 C3P1 C4A C4B C4BPA C6 C8A C8B C9 CCR5 CD14
CD163 CD302 CD4 CD68 CEBPB CFB CFH CFHR2 CFHR3 CFHR4 CFHR5 CPB2 CREG1 CSF1R CTSZ CYP27A1 CYP2C8 CYP2C9 CYP2D6 CYP2E1 CYP4A11 CYP4A22 CYP4F3 CYP8B1 DPYS
EMILIN2 EPHX1 F11 F12 F13B F2 F7 F9 FCGRT FCN2 FGA FGB FGL1 FMO3 FTCD FURIN G6PC1 GAA GJB1 GLYCTK GNMT GPR84 GRN GYS2 H6PD
HAO1 HAO2 HCK HGD HGFAC HP HPD HPR HPX HSD17B6 ICAM1 IL13RA1 INHBC ITIH1 ITIH3 ITIH4 KNG1 LAMP1 LAPTM5 LGALS9 LILRB2 LILRB4 LRG1 MAN2B1 MAT1A
MBL2 MGAT1 MST1 MTND4P20 MYO9B NINJ1 NPL NR1I2 NUCB1 OGFR ORM1 ORM2 OSCAR OTC PAH PGLYRP2 PIK3R5 PILRA PLEKHO2 PLG PLGLB2 PON1 PROC PRODH2 PSAP
RNF19B RP4-608O15.3 RP5-966M1.6 RXRA SAA4 SBNO2 SDS SEC16B SELENOP SERPINA1 SERPINA4 SERPINC1 SERPINF2 SERPING1 SIGLEC1 SIGLEC9 SIRPA SLC15A3 SLC22A1 SLC22A7 SLC25A47 SLC2A2 SLC38A3 SLCO1B1 SLCO2B1
SPI1 SQOR STAB1 TAT TCIRG1 TDO2 TLR2 TMBIM1 TMEM127 TMEM176A TNFAIP2 TNFRSF14 TNFRSF1B TNIP1 TOM1 TYMP UGT1A4 UGT2B10 UGT2B4 UGT2B7 UROC1 VNN1 VTN XXBAC-BPG116M5.17 ZC3H12A

Gene list: Complement component deficiency
